Holliday junction resolvase complex
Homo sapiens, Enrichr library Jensen COMPARTMENTS

Set type: proteins located in a subcellular compartment
Resource: http://compartments.jensenlab.org/

Genes (49):
ATM, ATRX, CDC14A, CENPS, CHEK1, CHEK2, DCAF1, DCLRE1A, DCLRE1B, DDB1, EME1, EME2, ERCC1, ERCC4, EXO1, FAAP24, FANCA, FANCD2, FANCI, FANCM, GEN1, GZMA, H2AX, MUS81, PLK1,
POLD3, RAD51, RAD51B, RAD51C, RAD51D, RAD52, RMI1, RMI2, SLX1A, SLX1B, SLX4, SLX4IP, STRA13, TERF2, TERF2IP, TOP1, TOP2A, TOP2B, TOP3A, TP53BP1, UBE2N, WEE1, XRCC2, XRCC3
